GO term: mast cell mediated immunity
Species: Mus musculus
Database: Gene Ontology annotations
Description: Any process involved in the carrying out of an immune response by a mast cell.
Identifier: GO:0002448
Parent terms: is a myeloid leukocyte mediated immunity
Child terms with annotated genes: mast cell degranulation (26)
Aspect: biological process
Evidence codes: IMP mutant phenotype

Genes annotated directly (2):
- Ndst2 (N-deacetylase/N-sulfotransferase (heparan glucosaminyl) 2): acts upstream of or within, IMP PMID:10466726; IMP PMID:10466727
- Spon2 (spondin 2, extracellular matrix protein): acts upstream of or within, IMP PMID:14691481

Further genes annotated to more specific terms (26):
- Adora3 (adenosine A3 receptor)
- Btk (Bruton agammaglobulinemia tyrosine kinase)
- Cbl (Cbl proto-oncogene)
- Cd300a (CD300A molecule)
- Chga (chromogranin A)
- Clnk (cytokine-dependent hematopoietic cell linker)
- Fcer1a (Fc receptor, IgE, high affinity I, alpha polypeptide)
- Gnai1 (G protein subunit alpha i1)
- Gnaq (guanine nucleotide binding protein, alpha q polypeptide)
- Gpr15lg (G protein coupled receptor 15 ligand)
- Grp (gastrin releasing peptide)
- Ighe (Immunoglobulin heavy constant epsilon)
- Kit (Kit proto-oncogene receptor tyrosine kinase)
- Lyn (Lyn proto-oncogene, Src family tyrosine kinase)
- Milr1 (mast cell immunoglobulin like receptor 1)
- Mrgprb1 (MAS-related GPR, member B1)
- Mrgprb2 (MAS-related GPR, member B2)
- Mrgprx2 (MAS-related GPR, member X2)
- Nr4a3 (nuclear receptor subfamily 4, group A, member 3)
- Pla2g3 (phospholipase A2, group III)
- Rab44 (RAB44, member RAS oncogene family)
- Rasgrp1 (RAS guanyl releasing protein 1)
- Scn11a (sodium channel, voltage-gated, type XI, alpha)
- Slc18a2 (solute carrier family 18 (vesicular monoamine), member 2)
- Snap23 (synaptosomal-associated protein 23)
- Ywhaz (tyrosine 3-monooxygenase/tryptophan 5-monooxygenase activation protein, zeta polypeptide)
